Organism: Candida albicans SC5314
Source: Gene Ontology annotations
Aspect: biological process
Evidence codes: IMP mutant phenotype

Genes annotated directly (52):
- ALS1 (adhesin factor ALS1): acts upstream of or within, IMP PMID:11967069
- ASC1 (40S ribosomal protein RACK1): acts upstream of or within, IMP PMID:20929924
- BMH1 (14-3-3 family protein): acts upstream of or within, IMP PMID:11754483
- CAS4 (Cas4p): acts upstream of or within, IMP PMID:18843050
- CBK1 (serine/threonine protein kinase): acts upstream of or within, IMP PMID:11889116
- CCN1 (Ccn1p): acts upstream of or within, IMP PMID:10330142
- CPH2 (Cph2p): acts upstream of or within, IMP PMID:11533231
- CSH3 (Csh3p): acts upstream of or within, IMP PMID:14756779
- CTN3 (carnitine O-acetyltransferase): acts upstream of or within, IMP PMID:15219562
- EFG1 (KilA-N domain-containing central transcriptional regulator EFG1): acts upstream of or within, IMP PMID:11290709; IMP PMID:15218092
- GCN4 (amino acid starvation-responsive transcription factor): acts upstream of or within, IMP PMID:15701793
- GDA1 (guanosine diphosphatase): acts upstream of or within, IMP PMID:12455990
- GPA2 (guanine nucleotide-binding protein subunit alpha): acts upstream of or within, IMP PMID:12477787
- HAP5 (Hap5p): acts upstream of or within, IMP PMID:16215174
- HGC1 (cyclin): acts upstream of or within, IMP PMID:15071502
- HGT1 (Hgt1p): acts upstream of or within, IMP PMID:21844307
- HGT12 (Hgt12p): acts upstream of or within, IMP PMID:16084700
- HYM1 (Hym1p): acts upstream of or within, IMP PMID:18843050
- INP51 (phosphoinositide 5-phosphatase): acts upstream of or within, IMP PMID:18957583
- KEM1 (chromatin-binding exonuclease): acts upstream of or within, IMP PMID:15183877
- KIC1 (putative serine/threonine protein kinase): acts upstream of or within, IMP PMID:18843050
- KRE5 (Kre5p): acts upstream of or within, IMP PMID:15590817
- MOB2 (Mob2p): acts upstream of or within, IMP PMID:18843050
- MP65 (putative family 17 glucosidase): acts upstream of or within, IMP PMID:17217426
- MSS11 (Mss11p): acts upstream of or within, IMP PMID:19734367
- NOT4 (CCR4-NOT core ubiquitin-protein ligase subunit): acts upstream of or within, IMP PMID:14702416
- NRG1 (Nrg1p): acts upstream of or within, IMP PMID:16087738
- OLE1 (stearoyl-CoA 9-desaturase): acts upstream of or within, IMP PMID:15184585
- PGA59 (Pga59p): acts upstream of or within, IMP PMID:19383685
- PMT4 (dolichyl-phosphate-mannose-protein mannosyltransferase): acts upstream of or within, IMP PMID:15659169
- PMT6 (dolichyl-phosphate-mannose-protein mannosyltransferase): acts upstream of or within, IMP PMID:15659169
- PSD1 (phosphatidylserine decarboxylase 1): acts upstream of or within, IMP PMID:20132453
- PTC8 (Ptc8p): acts upstream of or within, IMP PMID:19049858
- RBR1 (Rbr1p): acts upstream of or within, IMP PMID:15189998
- RIM101 (alkaline-responsive transcriptional regulator): acts upstream of or within, IMP PMID:19230847; IMP PMID:20581294
- RIM20 (Rim20p): acts upstream of or within, IMP PMID:10629054
- RIM21 (Rim21p): acts upstream of or within, IMP PMID:19230847
- RIM9 (Rim9p): acts upstream of or within, IMP PMID:19230847
- SFL2 (Sfl2p): acts upstream of or within, IMP PMID:20023067
- SIT4 (type 2A-related serine/threonine-protein phosphatase): acts upstream of or within, IMP PMID:20457806
- SNF2 (SWI/SNF catalytic subunit): acts upstream of or within, IMP PMID:16647065
- SOG2 (Sog2p): acts upstream of or within, IMP PMID:18843050
- SRV2 (adenylate cyclase-binding protein): acts upstream of or within, IMP PMID:11325951; IMP PMID:19943905
- SSK1 (mitogen-activated protein kinase kinase kinase): acts upstream of or within, IMP PMID:10639412
- SSU81 (osmosensor): acts upstream of or within, IMP PMID:16287872
- SSY1 (Ssy1p): acts upstream of or within, IMP PMID:14871944
- SUR7 (Sur7p): acts upstream of or within, IMP PMID:20433738
- SWI1 (Swi1p): acts upstream of or within, IMP PMID:16647065
- TOP2 (DNA topoisomerase 2): acts upstream of or within, IMP PMID:22203422
- UME6 (Zn(II)2Cys6 transcription factor UME6): acts upstream of or within, IMP PMID:18216277; IMP PMID:19054126
- VPS28 (ESCRT-I subunit protein): acts upstream of or within, IMP PMID:20581294
- YAK1 (serine/threonine protein kinase): acts upstream of or within, IMP PMID:18321992

GO term: cellular response to neutral pH
Any process that results in a change in state or activity of a cell (in terms of movement, secretion, enzyme production, gene expression, etc.) as a result of a neutral pH (pH close to 7) stimulus. pH is a measure of the acidity or basicity of an aqueous solution.
Identifier: GO:0036244
Parent terms: is a response to neutral pH; is a cellular response to pH
